Organism: Homo sapiens
Source: Comparative Toxicogenomics Database

Marker or mechanism genes (4):
- MME (membrane metalloendopeptidase): PMID 12928894
- NLRC4 (NLR family CARD domain containing 4): OMIM 616115
- NLRP3 (NLR family pyrin domain containing 3): PMID 11687797, 12032915, 12928894, 25217959
- PLCG2 (phospholipase C gamma 2): OMIM 614468

Disease: Cryopyrin-Associated Periodic Syndromes
Identifier: MESH:D056587
